Organism: Danio rerio
Source: Alliance of Genome Resources disease annotations
Evidence codes: IEA electronic annotation

Associated genes (1):
- nkx6-2 (NK6 homeobox 2): implicated via orthology, IEA based on NKX6-2 (Hsa)

Disease: spastic ataxia 8
A spastic ataxia that is characterized by onset of primarily motor dysfunction within the first year of life and that has material basis in homozygous mutation in the NKX6-2 gene on chromosome 8q21.
Identifier: DOID:0080252
Synonyms: NKX6-2-RELATED CONDITION; NKX6-2-RELATED DISORDERS; spastic ataxia 8, autosomal recessive, with hypomyelinating leukodystrophy; SPAX8
Parent terms: is a autosomal recessive disease; is a spastic ataxia; is a leukodystrophy
